# LINC01570

Organism: Homo sapiens
Source: Enrichr library lncHUB lncRNA Co-Expression
Set type: genes whose expression correlates most with the named gene across public RNA-seq samples
Resource: https://amp.pharm.mssm.edu/lnchub/

Genes (100):
TPD52L3 PHF7 DNAJB8 EPPIN-WFDC6 SAXO1 C1orf185 ANKRD7 CIMIP4 CETN1 SPPL2C CATSPERZ ZNRF4 SPEM2 PRSS48 SHCBP1L RNF151 IQCF3 TSSK1B HMGB4 FAM236B TMCO5A CYLC1 AKAP4 ACTRT2 FSCB
OR10A2 OOSP2 ADAM30 SCP2D1 SPATA31F1 BPIFA3 TEX51 C16orf78 EPPIN POM121L12 KLHL10 SLC25A31 GARIN3 SPACA7 DKKL1 GOT1L1 ACTL7A LELP1 CMTM2 PDHA2 ZPBP C10orf53 PRM1 C16orf82 UBQLN3
FAM236A SPEM1 PRKACG PRM2 ZCCHC13 ODF1 FAM24A TEX38 SPATA3 IRGC SUN5 OR10A5 ADAD1 ACTL9 TKTL2 SEPTIN12 SPATA19 CCT8L2 TEX44 PAPOLB GK2 SPATA16 CCDC42 PGK2 TSACC
SYNGR4 CCDC70 PRM3 TMCO2 TNP2 H1-7 P3R3URF CYLC2 ARL13A PPP3R2 C20orf173 KIF2B C10orf120 CAPZA3 CCDC54 PRR30 IQCF2 FAM47B ACSBG2 ACTL7B TEX53 SMCP SSMEM1 BOD1L2 C10orf62
